Relations of Homo sapiens RUSC1-AS1 in MSigDB transcription factor motif sets, through Pathway Commons

RUSC1-AS1 has its expression controlled by AR; ATF2; ATF3; CEBPA; CREB1; E4F1; IRF1; JUN; MYOD1; MYOG; NF1; POU2F1; PTF1A; REPIN1; RFX1; TCF3; TFAP4; TP53; ZEB1.